Gene list: negative regulation of catalytic activity
Species: Homo sapiens
Database: Harmonizome dataset GO Biological Process Annotations 2023
Description: Any process that stops or reduces the activity of an enzyme. (Gene Ontology, GO_0043086)
Link: http://amigo.geneontology.org/amigo/term/GO_0043086
Set type: biological process
Association: gene-biological process associations from curated gene annotations
Measurement: association by literature curation

Genes (27):
- PLN (phospholamban)
- IFIT1 (interferon induced protein with tetratricopeptide repeats 1)
- APBA3 (amyloid beta precursor protein binding family A member 3)
- TIMP1 (TIMP metallopeptidase inhibitor 1)
- PPP1R12A (protein phosphatase 1 regulatory subunit 12A)
- CCAR2 (cell cycle and apoptosis regulator 2)
- NOTCH1 (notch receptor 1)
- CLN3 (CLN3 lysosomal/endosomal transmembrane protein, battenin)
- NOS1 (nitric oxide synthase 1)
- PHPT1 (phosphohistidine phosphatase 1)
- SERPINB3 (serpin family B member 3)
- CAND1 (cullin associated and neddylation dissociated 1)
- HP (haptoglobin)
- OXA1L (OXA1L mitochondrial inner membrane insertase)
- PARP9 (poly(ADP-ribose) polymerase family member 9)
- MT3 (metallothionein 3)
- ATP5IF1 (ATP synthase inhibitory factor subunit 1)
- NES (nestin)
- TP53 (tumor protein p53)
- SIRT1 (sirtuin 1)
- TMBIM1 (transmembrane BAX inhibitor motif containing 1)
- GZMA (granzyme A)
- SERPINA5 (serpin family A member 5)
- CAMK2A (calcium/calmodulin dependent protein kinase II alpha)
- HDAC6 (histone deacetylase 6)
- NOSIP (nitric oxide synthase interacting protein)
- SLN (sarcolipin)
